GOMF_STRUCTURAL_CONSTITUENT_OF_PROTEASOME
Mus musculus, MSigDB 2026.2.Mm, GO molecular function

structural constituent of proteasome

Exact source: GO:0140756

Members (11):
Psmb3 Psma4 Psma2 Psmb4 Psma7 Psma3 Psma6 Psmb1 Psma5 Psmb2 Psma1
